Disease: congenital stationary night blindness
Species: Mus musculus
Database: Alliance of Genome Resources disease annotations
Description: A hereditary night blindness that is characterized by hemeralopia with a moderate loss of visual acuity and caused by defective photoreceptor-to-bipolar cell signaling with common ERG findings of reduced or absent b-waves and generally normal a-waves.
Identifier: DOID:0050534
Synonyms: congenital essential nyctalopia; congenital stationary night blindness, type 1; hemeralopia-myopia
Parent terms: is a physical disorder; is a myopia; is a hereditary night blindness
Child terms with annotated genes: Oguchi disease-1 (1); Oguchi disease-2 (1); congenital stationary night blindness 1G (1); congenital stationary night blindness autosomal dominant 3 (1); congenital stationary night blindness autosomal dominant 1 (1); congenital stationary night blindness autosomal dominant 2 (1); congenital stationary night blindness 1F (1); congenital stationary night blindness 1B (1); congenital stationary night blindness 1H (1); congenital stationary night blindness 1C (1); congenital stationary night blindness 1D (1); congenital stationary night blindness 1E (1); congenital stationary night blindness 1A (1); congenital stationary night blindness 2A (1)
Evidence codes: IEA electronic annotation

Associated genes (6):
- Cacna1f (calcium channel, voltage-dependent, alpha 1F subunit): implicated via orthology, IEA based on CACNA1F (Hsa), Cacna1f (Rno), cacna1fa (Dre)
- Trpv3 (transient receptor potential cation channel, subfamily V, member 3): implicated via orthology, IEA based on TRPV3 (Hsa)
- Cabp4 (calcium binding protein 4): implicated via orthology, IEA based on CABP4 (Hsa)
- Trpm1 (transient receptor potential cation channel, subfamily M, member 1): implicated via orthology, IEA based on TRPM1 (Hsa)
- Gucy2e (guanylate cyclase 2e): implicated via orthology, IEA based on GUCY2D (Hsa)
- Nyx (nyctalopin): implicated via orthology, IEA based on nyx (Dre)

Further genes annotated to more specific terms (10):
- Gnat1 (G protein subunit alpha transducin 1)
- Gpr179 (G protein-coupled receptor 179)
- Rho (rhodopsin)
- Grk1 (G protein-coupled receptor kinase 1)
- Slc24a1 (solute carrier family 24 (sodium/potassium/calcium exchanger), member 1)
- Lrit3 (leucine-rich repeat, immunoglobulin-like and transmembrane domains 3)
- Gnb3 (guanine nucleotide binding protein (G protein), beta 3)
- Grm6 (glutamate receptor, metabotropic 6)
- Sag (S-antigen, retina and pineal gland (arrestin))
- Pde6b (phosphodiesterase 6B, cGMP, rod receptor, beta polypeptide)
